Organism: Homo sapiens
Source: Harmonizome dataset COMPARTMENTS Text-mining Protein Localization Evidence Scores
Set type: cellular component
Association: protein-cellular component associations from automated text-mining of biomedical literature
Measurement: association by text-mining

Genes (13):
EFEMP1, AFG2A, RPAP3, GCSAM, UPK1A, CFB, UMOD, GNAS, GP2, ITGA5, CD46, NDUFAB1, RNASE1

Set: pilus tip
The pointed extremity furthest from the cell of a pilus. (Gene Ontology, GO_0009419)
